Organism: Homo sapiens
Source: MSigDB 2026.2.Hs, GO biological process

Members (20):
- STAT1 (signal transducer and activator of transcription 1)
- GPC3 (glypican 3)
- OSR1 (odd-skipped related transcription factor 1)
- ITGB3 (integrin subunit beta 3)
- PDGFRB (platelet derived growth factor receptor beta)
- LIN28A (lin-28 RNA binding posttranscriptional regulator A)
- MIR125A (microRNA 125a)
- MYC (MYC proto-oncogene, bHLH transcription factor)
- WT1 (WT1 transcription factor)
- SERPINB7 (serpin family B member 7)
- BMP7 (bone morphogenetic protein 7)
- IL6R (interleukin 6 receptor)
- BMP4 (bone morphogenetic protein 4)
- CFLAR (CASP8 and FADD like apoptosis regulator)
- BMP2 (bone morphogenetic protein 2)
- PDGFB (platelet derived growth factor subunit B)
- SHH (sonic hedgehog signaling molecule)
- FLCN (folliculin)
- EGR1 (early growth response 1)
- PDGFD (platelet derived growth factor D)

Set: GOBP_CELL_PROLIFERATION_INVOLVED_IN_KIDNEY_DEVELOPMENT
cell proliferation involved in kidney development
Exact source: GO:0072111
